# granulocyte migration

Organism: Mus musculus
Source: Gene Ontology annotations
Aspect: biological process
Evidence codes: IEA electronic annotation; IGI genetic interaction; ISO sequence orthology

The movement of a granulocyte within or between different tissues and organs of the body.

Genes annotated directly (3):
- Il17a (interleukin 17A): involved in, IGI with Sirpa PMID:24026300
- Jam3 (junction adhesion molecule 3): involved in, IEA; ISO
- Sirpa (signal-regulatory protein alpha): involved in, IGI with Il17a PMID:24026300

Further genes annotated to more specific terms (95):
Anxa1, Bsg, C5ar1, Ccl1, Ccl11, Ccl12, Ccl19, Ccl2, Ccl21a, Ccl21b, Ccl21c, Ccl22, Ccl24, Ccl25, Ccl26, Ccl27a, Ccl28, Ccl3, Ccl4, Ccl5, Ccl7, Ccl8, Ccr3, Cd177, Cklf,
Csf3r, Cx3cl1, Cxadr, Cxcl1, Cxcl10, Cxcl13, Cxcl15, Cxcl17, Cxcl2, Cxcl3, Cxcl5, Cxcl9, Cxcr1, Cxcr2, Dapk2, Dpep1, Edn2, Edn3, Emp2, Epx, Fam3d, Fcer1g, Fcgr3, Gbf1, Gm5849,
Gp2, Gpr35, Ifng, Il17b, Il17ra, Il17rc, Il1b, Irak4, Itga1, Itga9, Itgam, Itgb2, Itgb2l, Jagn1, Jaml, Lgals3, Lypd10, Lypd11, Mcoln2, Pde4b, Pde4d, Pecam1, Pf4, Pik3ca, Pikfyve,
Ppia, Ppib, Prex1, Prkca, Prtn3, S100a8, S100a9, Scg2, Slc37a4, Spp1, Srp54a, Syk, Tgfb2, Trem1, Trem3, Umod, Vav1, Vav3, Vegfa, Wdr1

Identifier: GO:0097530
Parent terms: is a myeloid leukocyte migration
Child terms with annotated genes: granulocyte chemotaxis (80); eosinophil migration (22); neutrophil migration (73)
